Gene set: MP_DECREASED_SUBCUTANEOUS_ADIPOSE_TISSUE_AMOUNT
Species: Mus musculus
Database: MSigDB 2026.2.Mm, Mammalian Phenotype Ontology
Description: reduction in amount of adipose tissue beneath the skin
Exact source: MP:0008844

Members (98):
Acacb, Adamts17, Aktip, Alkal2, Angptl2, Ap1s2, Arhgap5, Arv1, Atm, B4galt1, Bag3, Bmal1, Brca1, Bscl2, Bub1b, C1qtnf1, Cacna1c, Cav1, Cby1, Ccdc3, Ccdc92, Cdkal1, Chd2, Cidec, Cisd2,
Cnot3, Cnot6l, Col5a3, Dgat2, Dhcr24, Dsg3, Dsg4, Ebf1, Efemp1, Ercc1, Fabp5, Fbn1, Fmo5, Gatm, Gcgr, Gip, Hat1, Hells, Igf2bp2, Ins2, Itprid2, Kcnj11, Kl, Krt71, Lbr,
Lipa, Lipe, Lmna, Lncpint, Lypd3, Maf1, Mapk8, Mbd5, Mir378a, Mpv17, Mpzl3, Mtfmt, Naxd, Ninj2, Pdyn, Pgf, Phf2, Pik3r1, Pkp1, Plin1, Plin2, Pnpla7, Polg, Ppa1, Ppard,
Pparg, Ptpn11, Pycr2, Rassf9, Rln3, Rps9, Serpine1, Sertad2, Sh3kbp1, Sh3pxd2b, Sik3, Sirt6, Sirt7, Snrk, Sqstm1, Sra1, Stim1, Tgfb1, Trp53, Trpv1, Twist2, Zfp469, Zmpste24
